Organism: Caenorhabditis elegans
Source: Alliance of Genome Resources curated wild-type expression

Genes expressed here (58):
- C33A11.2 (Aa_trans domain-containing protein): (Nematoda Life Stage, in situ reporter) PMID:24098140
- sms-5 (Sphingomyelin synthase-related 2): (Nematoda Life Stage, in situ reporter) PMID:31477732
- nas-14 (Zinc metalloproteinase nas-14): (Nematoda Life Stage, in situ reporter) PMID:20109220
- cyld-1 (ubiquitinyl hydrolase 1): (Nematoda Life Stage, in situ reporter) PMID:24098140
- unc-120 (Serum response factor homolog): (Nematoda Life Stage, expression assay) PMID:29314608
- glt-6 (Putative sodium-dependent excitatory amino acid transporter glt-6): (Nematoda Life Stage, in situ reporter) PMID:11997343
- sma-1 (Spectrin beta chain): (Nematoda Life Stage, in situ reporter) PMID:21868609
- plr-1 (putative E3 ubiquitin-protein ligase plr-1): (Nematoda Life Stage, in situ reporter) PMID:25448694
- nas-4 (Metalloendopeptidase;Zinc metalloproteinase nas-4): (Nematoda Life Stage, in situ reporter) PMID:20109220
- nas-7 (Zinc metalloproteinase nas-7): (Nematoda Life Stage, in situ reporter) PMID:20109220
- elt-4 (putative transcription factor elt-4): (Nematoda Life Stage, in situ reporter) PMID:14573471
- abf-2 (Antibacterial factor-related peptide 2): (Nematoda Life Stage, immunohistochemistry) PMID:11772394
- smim-14 (Small integral membrane protein 14): (Nematoda Life Stage, in situ reporter) PMID:24098140
- pax-1 (Paired box protein 1 homolog): (Nematoda Life Stage, in situ reporter) PMID:17009877; (Nematoda Life Stage, in situ reporter) PMID:20714352
- ceh-22 (Homeobox domain-containing protein;Homeobox protein ceh-22): (Nematoda Life Stage, in situ reporter) PMID:14738885; (Nematoda Life Stage, in situ reporter) PMID:11783006
- ttx-1 (Homeobox protein ttx-1): (Nematoda Life Stage, in situ reporter) PMID:11580895
- dgn-1 (Dystroglycan 1): (Nematoda Life Stage, in situ reporter) PMID:16611689
- hil-1 (Histone H1.X): (Nematoda Life Stage, immunohistochemistry) PMID:12082149
- inx-6 (Innexin-6): (Nematoda Life Stage, in situ reporter) PMID:12857852
- magu-1 (MAGUK family): (Nematoda Life Stage, in situ reporter) PMID:24098140
- myo-2 (Myosin-2): (Nematoda Life Stage, in situ reporter) PMID:7925019
- nas-25 (Zinc metalloproteinase nas-25): (Nematoda Life Stage, in situ reporter) PMID:20109220
- pink-1 (Serine/threonine-protein kinase pink-1, mitochondrial): (Nematoda Life Stage, in situ reporter) PMID:24098140
- fcho-1 (FCH domain only protein 2): (Nematoda Life Stage, in situ reporter) PMID:24098140
- pha-4 (Defective pharyngeal development protein 4): (Nematoda Life Stage, immunohistochemistry) PMID:9584117
- ifb-1 (Intermediate filament protein ifb-1): (Nematoda Life Stage, in situ reporter) PMID:14975728; (Nematoda Life Stage, in situ reporter) PMID:11427699
- rcan-1 (Calcipressin-like protein): (Nematoda Life Stage, in situ reporter) PMID:12684004
- kin-14 (Tyrosine-protein kinase): (Nematoda Life Stage, in situ reporter) PMID:24098140
- olrn-1 (G_PROTEIN_RECEP_F1_2 domain-containing protein): (Nematoda Life Stage, in situ reporter) PMID:17986337
- cyp-13A12 (Cytochrome P450): (Nematoda Life Stage, in situ reporter) PMID:23811225
- vav-1 (Protein vav;Protein vav-1): (Nematoda Life Stage, in situ reporter) PMID:16213217
- cyp-33E2 (CYtochrome P450 family): (Nematoda Life Stage, in situ reporter) PMID:21309752
- F09G2.2 (Protein CNPPD1): (Nematoda Life Stage, in situ reporter) PMID:24098140
- nas-19 (Zinc metalloproteinase nas-19): (Nematoda Life Stage, in situ reporter) PMID:20109220
- peb-1 (FLYWCH-type zinc finger-containing protein peb-1): (Nematoda Life Stage, immunohistochemistry) PMID:11203704; (Nematoda Life Stage, in situ reporter) PMID:11203704
- nas-15 (Zinc metalloproteinase nas-15): (Nematoda Life Stage, in situ reporter) PMID:20109220
- nemp-1 (Nuclear envelope integral membrane protein): (Nematoda Life Stage, in situ reporter) PMID:24098140
- pash-1 (DRBM domain-containing protein): (Nematoda Life Stage, in situ reporter) PMID:24098140
- ltd-1 (Lim and transglutaminase domain protein ltd-1): (Nematoda Life Stage, in situ reporter) PMID:12204272; (Nematoda Life Stage, in situ reporter) PMID:21611156
- nas-5 (Zinc metalloproteinase nas-5): (Nematoda Life Stage, in situ reporter) PMID:20109220
- sma-3 (Dwarfin sma-3): (Nematoda Life Stage, in situ reporter) PMID:25480452
- D2096.6 (DUF5346 domain-containing protein): (Nematoda Life Stage, in situ reporter) PMID:23595631
- lev-11 (Levamisole resistant protein 11;Tropomyosin;Tropomyosin isoforms a/b/d/f;Tropomyosin isoforms c/e): (Nematoda Life Stage, in situ reporter) PMID:11676537
- kin-19 (Casein kinase I isoform alpha): (Nematoda Life Stage, in situ reporter) PMID:20711477
- klp-3 (Kinesin-like protein;Kinesin-like protein klp-3): (Nematoda Life Stage, in situ reporter) PMID:9245592
- abu-14 (Activated in Blocked Unfolded protein response): (Nematoda Life Stage, in situ reporter) PMID:15375261
- tat-3 (Phospholipid-transporting ATPase): (Nematoda Life Stage, in situ reporter) PMID:18831765
- alp-1 (LIM zinc-binding domain-containing protein;PDZ and LIM domain protein Zasp): (Nematoda Life Stage, in situ reporter) PMID:16278882
- R05G6.10 (Ras-GEF domain-containing family member 1B;Ras-GEF domain-containing protein): (Nematoda Life Stage, in situ reporter) PMID:24098140
- vab-19 (ANK_REP_REGION domain-containing protein): (Nematoda Life Stage, immunohistochemistry) PMID:14534136
- ifa-1 (Intermediate filament protein A;Intermediate filament protein ifa-1): (Nematoda Life Stage, in situ reporter) PMID:14529618
- igcm-1 (B-cell receptor CD22-like): (Nematoda Life Stage, in situ reporter) PMID:19341471
- egl-4 (cGMP-dependent protein kinase;cGMP-dependent protein kinase egl-4): (Nematoda Life Stage, in situ reporter) PMID:11181837
- C15H9.9 (Protein sleepless): (Nematoda Life Stage, in situ reporter) PMID:15375261
- Y105E8A.14 (E3 ubiquitin-protein ligase): (Nematoda Life Stage, in situ reporter) PMID:24098140
- cri-1 (Headcase middle domain-containing protein): (Nematoda Life Stage, in situ reporter) PMID:24098140
- nas-1 (Zinc metalloproteinase nas-1): (Nematoda Life Stage, in situ reporter) PMID:20109220
- marg-1: (Nematoda Life Stage, RNA in situ) PMID:25480452; (Nematoda Life Stage, in situ reporter) PMID:25480452

Further genes annotated to more specific terms (17):
inx-9 ooc-5 smoc-1 ten-1 pezo-1 C32F10.8 gpa-16 cdh-10 eat-5 gly-11 nas-6 glna-1 ilys-1 smf-2 inx-10 ilys-3 lam-3

Structure: marginal cell
a type of pharyngeal cell that connects basement membrane to the apices of triangle-shaped pharyngeal lumen.
Identifier: WBbt:0003673
Parent terms: is a pharyngeal cell; is a interfacial epithelial cell
Child terms with annotated genes: mc3 (8); mc2 (14); mc1 (16)
